Organism: Homo sapiens
Source: DisGeNET, all sources
Class: Finding

Score 0.3 or more (1):
POMC

Score 0.1 to 0.3 (87):
- ARSB (arylsulfatase B)
- BBS1 (Bardet-Biedl syndrome 1)
- BCL2 (BCL2 apoptosis regulator)
- CAV1 (caveolin 1)
- CDK5 (cyclin dependent kinase 5)
- CREBBP (CREB binding lysine acetyltransferase)
- CYP11B1 (cytochrome P450 family 11 subfamily B member 1)
- DDX3X (DEAD-box helicase 3 X-linked)
- EP300 (EP300 lysine acetyltransferase)
- ERCC6 (ERCC excision repair 6, chromatin remodeling factor)
- FGFR2 (fibroblast growth factor receptor 2)
- FLNA (filamin A)
- FSHR (follicle stimulating hormone receptor)
- FUCA1 (alpha-L-fucosidase 1)
- GNS (glucosamine (N-acetyl)-6-sulfatase)
- NR3C1 (nuclear receptor subfamily 3 group C member 1)
- GUSB (glucuronidase beta)
- HSD3B2 (hydroxy-delta-5-steroid dehydrogenase, 3 beta- and steroid delta-isomerase 2)
- IDUA (alpha-L-iduronidase)
- KCNH1 (potassium voltage-gated channel subfamily H member 1)
- LIMS1 (LIM zinc finger domain containing 1)
- LMNA (lamin A/C)
- MAB21L1 (mab-21 like 1)
- KMT2A (lysine methyltransferase 2A)
- MMP2 (matrix metallopeptidase 2)
- MMP14 (matrix metallopeptidase 14)
- NAGLU (N-acetyl-alpha-glucosaminidase)
- NOTCH2 (notch receptor 2)
- POR (cytochrome p450 oxidoreductase)
- PPARG (peroxisome proliferator activated receptor gamma)
- PRKACA (protein kinase cAMP-activated catalytic subunit alpha)
- PRKAR1A (protein kinase cAMP-dependent type I regulatory subunit alpha)
- SGSH (N-sulfoglucosamine sulfohydrolase)
- SMARCA4 (SWI/SNF related BAF chromatin remodeling complex subunit ATPase 4)
- SMARCB1 (SWI/SNF related BAF chromatin remodeling complex subunit B1)
- SMARCD2 (SWI/SNF related BAF chromatin remodeling complex subunit D2)
- TAF6 (TATA-box binding protein associated factor 6)
- TBCD (tubulin folding cofactor D)
- TBX15 (T-box transcription factor 15)
- UBE2A (ubiquitin conjugating enzyme E2 A)
- KDM6A (lysine demethylase 6A)
- AIMP2 (aminoacyl tRNA synthetase complex interacting multifunctional protein 2)
- KMT2D (lysine methyltransferase 2D)
- SMC1A (structural maintenance of chromosomes 1A)
- OFD1 (OFD1 centriole and centriolar satellite protein)
- CACNA1G (calcium voltage-gated channel subunit alpha1 G)
- AIP (AHR interacting HSP90 co-chaperone)
- PAPSS2 (3'-phosphoadenosine 5'-phosphosulfate synthase 2)
- USP8 (ubiquitin specific peptidase 8)
- SMC3 (structural maintenance of chromosomes 3)
- BMP15 (bone morphogenetic protein 15)
- PLAA (phospholipase A2 activating protein)
- ADAMTS2 (ADAM metallopeptidase with thrombospondin type 1 motif 2)
- H6PD (hexose-6-phosphate dehydrogenase/glucose 1-dehydrogenase)
- ABCC9 (ATP binding cassette subfamily C member 9)
- LRPPRC (leucine rich pentatricopeptide repeat containing)
- AGPAT2 (1-acylglycerol-3-phosphate O-acyltransferase 2)
- SRCAP (Snf2 related CREBBP activator protein)
- POLR3A (RNA polymerase III subunit A)
- DHX30 (DExH-box helicase 30)
- ADNP (activity dependent neuroprotector homeobox)
- ABCA5 (ATP binding cassette subfamily A member 5)
- NIPBL (NIPBL cohesin loading factor)
- BSCL2 (BSCL2 lipid droplet biogenesis associated, seipin)
- SETD2 (SET domain containing 2, histone lysine methyltransferase)
- WAC (WW domain containing adaptor with coiled-coil)
- NANS (N-acetylneuraminate synthase)
- WNT4 (Wnt family member 4)
- RIN2 (Ras and Rab interactor 2)
- FRMD4A (FERM domain containing 4A)
- HDAC8 (histone deacetylase 8)
- SHROOM4 (shroom family member 4)
- XYLT1 (xylosyltransferase 1)
- BCL11B (BCL11 transcription factor B)
- VPS33A (VPS33A core subunit of CORVET and HOPS complexes)
- CCDC28B (coiled-coil domain containing 28B)
- UBA5 (ubiquitin like modifier activating enzyme 5)
- NKX6-2 (NK6 homeobox 2)
- LMNB2 (lamin B2)
- WDR81 (WD repeat domain 81)
- HGSNAT (heparan-alpha-glucosaminide N-acetyltransferase)
- CCBE1 (collagen and calcium binding EGF domains 1)
- CEP120 (centrosomal protein 120)
- ARX (aristaless related homeobox)
- ASXL1 (ASXL transcriptional regulator 1)
- SOX2-OT (SOX2 overlapping transcript)
- NPHP3-ACAD11 (NPHP3-ACAD11 readthrough (NMD candidate))

Disease: Hirsutism
UMLS: C0019572
